Gene set: Glycogen storage disease type 12
Species: Homo sapiens
Database: Enrichr library Rare Diseases GeneRIF ARCHS4 Predictions
Set type: genes associated with a disease
Resource: https://www.ncbi.nlm.nih.gov/gene/about-generif

Genes (200):
ABLIM2, ABRA, AC013461.1, ACHE, ACO2, ACTA1, ACTN2, ACTN3, ADPRHL1, ADSS1, AGL, ALPK3, AMPD1, ANKRD2, ANKRD23, APOBEC2, ART1, ART3, ASB10, ASB11, ASB15, ASB2, ASB5, ATP2A1, BIN1,
C10orf71, CA3, CACNA1S, CACNB1, CACNG1, CALML6, CAND2, CASQ1, CAVIN4, CH17-472G23.4, CKM, CKMT2, CLCN1, CLIC5, CMYA5, COQ8A, CORO6, COX6A2, CRAT, CSRP3, DCAF6, DES, DHRS7C, DUSP13B, DUSP29,
DYRK1B, EHBP1L1, ENO3, ESRRA, FBP2, FBXO40, FHL1, FHL3, FITM1, FXYD1, FYCO1, GAMT, GPD1L, GYS1, HHATL, HJV, HRC, HSPB6, HSPB8, IDI2, JPH1, JPH2, KBTBD12, KCNJ12, KIF1C,
KLHL31, KLHL38, KLHL40, KLHL41, LDB3, LDHD, LMCD1, LMOD2, LRRC14B, LRRC2, LRRC20, LRRC39, MB, MSS51, MUSTN1, MYADML2, MYBPC1, MYBPC2, MYF6, MYH1, MYH2, MYH7, MYL1, MYL11, MYL3,
MYLK2, MYO18A, MYO18B, MYOM1, MYOM2, MYOM3, MYOT, MYOZ1, MYOZ3, MYPN, NEB, NFE2L1, NRAP, NT5C1A, OBSCN, OGDH, OPTN, PACSIN3, PADI2, PDE4DIP, PDLIM3, PEBP4, PERM1, PFKFB1, PFKM,
PGAM2, PGM1, PHKA1, PLPP7, POPDC3, PPDPFL, PPP1R3A, PPP1R3B, PPP1R3C, PRKAG3, PROB1, PTP4A3, PYGM, RBM24, RP11-451G4.2, RP11-766F14.2, RPL3L, RPL7P3, RTN2, RYR1, S100A1, SCN4A, SEMA6C, SGCA, SGCG,
SH3BGR, SHISA4, SLC25A4, SLN, SMCO1, SMPX, SMTNL1, SMTNL2, SMYD1, SNTA1, SPEG, SRL, SRPK3, STAC3, STBD1, STYXL2, SVIL, SYNM, SYNPO, SYNPO2L, SYPL2, TACC2, TBX15, TCAP, TCEA3,
TMEM38A, TMEM52, TMOD4, TNNC1, TNNC2, TNNI1, TNNI2, TNNT1, TNNT3, TPM2, TRDN, TRIM54, TRIM63, TTN, TXLNB, UCP3, UNC45B, USP13, VGLL2, WI2-1896O14.1, XIRP1, XIRP2, YBX3, YIPF7, ZBTB47
